Anterior clefting of vertebral bodies
Homo sapiens, Human Phenotype Ontology gene annotations

Anterior schisis (cleft or cleavage) of vertebral bodies.

Identifier: HP:0009761
Parent terms: is a Vertebral clefting

Genes with this phenotype in their diseases (1):
- CHRNG (cholinergic receptor nicotinic gamma subunit): autosomal recessive multiple pterygium syndrome (OMIM:265000)
